# RCC-FG2

Organism: Homo sapiens
Source: Harmonizome dataset COSMIC Cell Line Gene CNV Profiles
Set type: cell line
Association: gene-cell line associations by copy number variation of gene across cell lines
Measurement: copy number variation by microarray

cell line derived from kidney (Catalogue of Somatic Mutations In Cancer)

High copy number (2):
- SEMA3A (semaphorin 3A)
- SEMA3D (semaphorin 3D)
